response to reactive oxygen species
Gallus gallus, Gene Ontology annotations

Any process that results in a change in state or activity of a cell or an organism (in terms of movement, secretion, enzyme production, gene expression, etc.) as a result of a reactive oxygen species stimulus. Reactive oxygen species include singlet oxygen, superoxide, and oxygen free radicals.

Identifier: GO:0000302
Synonyms: response to active oxygen species; response to AOS; response to reactive oxidative species; response to reactive oxygen intermediate; response to ROI; response to ROS
Parent terms: is a response to oxidative stress; is a response to oxygen-containing compound
Child terms with annotated genes: response to oxygen radical (13); cellular response to reactive oxygen species (54); response to hydrogen peroxide (27)
Aspect: biological process
Evidence codes: IEA electronic annotation

Genes annotated directly: involved in, IEA (9):
APOPT1, CAT, DFNB59, HIF1A, HYAL1, HYAL2, PLK3, PTPRN, RLIG1

Further genes annotated to more specific terms (54):
FOS, GPR37L1, NET1, PEX13, PRDX1, TNFAIP3, GBE, ADPRHL2, ADAM9, PTPRK, STK25, SOD1, PRDX3, PPIF, ANKZF1, MAPK13, ECT2, PEX14, GPX1, NFE2L2, A0A8V0YWF9, SYK, AQP1, SETX, MAP3K5,
GPR37, MB, SOD3, TRPA1, FABP1, PDCD10, PPEF2, NOS3, ABL1, TRPM2, PEX12, CCS, LRRK2, NQO1, CYGB, OGG1, SIRT1, PEX10, RELA, PARK7, PLEKHA1, CYP1B1, FER, APOA4, OSER1,
SOD2, SRC, TET1, ATM
